FHL2 (Homo sapiens): relations recorded in curated interaction databases

FHL2 interacts with A1CF (IntAct/BioGRID) [PMID 32296183]; ABI1 (IntAct/BioGRID) [PMID 32296183]; ABLIM1 (IntAct/BioGRID) [PMID 32296183]; ADAM17 (HPRD) [PMID 16619241]; ADAMTSL1 (IntAct/BioGRID) [PMID 28514442, 33961781]; AHR (BioGRID) [PMID 19015043]; AK1 (BIND/BioGRID/HPRD) [PMID 12432079]; AKIP1 (IntAct/BioGRID) [PMID 32296183]; ALMS1 (BioGRID) [PMID 33961781]; ALX4 (BioGRID) [PMID 33961781]; AMER1 (BioGRID) [PMID 33961781]; AMOT (BioGRID) [PMID 32296183]; AMOTL1 (BioGRID) [PMID 33961781]; ANKRD17 (BioGRID) [PMID 33961781]; ANKRD55 (IntAct/BioGRID) [PMID 32296183]; APC (BioGRID) [PMID 33961781]; APP (BioGRID) [PMID 21832049]; AR (IntAct/BioGRID/HPRD) [PMID 10654935, 12466281, 17192406]; ARHGAP9 (IntAct/BioGRID) [PMID 25416956]; ARID3B (BioGRID) [PMID 33961781]; ARID4A (BioGRID) [PMID 33961781]; ARID4B (BioGRID) [PMID 33961781]; ASH2L (BioGRID) [PMID 31076518]; ASXL2 (BioGRID) [PMID 33961781]; ATF1 (BioGRID) [PMID 33961781].
FHL2 interacts with ATF3 (IntAct/BioGRID) [PMID 18255255]; ATOSB (IntAct/BioGRID) [PMID 32296183]; ATXN1 (IntAct/BioGRID/HPRD) [PMID 16713569]; ATXN2L (BioGRID) [PMID 33961781]; B3GAT2 (BioGRID) [PMID 33961781]; BAG5 (BioGRID) [PMID 32850835]; BAHCC1 (BioGRID) [PMID 33961781]; BANP (IntAct/BioGRID) [PMID 25416956, 26871637, 31515488, 32296183, 33961781]; BAP1 (BioGRID) [PMID 33961781, 34591877]; BARX2 (IntAct/BioGRID) [PMID 32296183]; BBX (BioGRID) [PMID 33961781]; BIN1 (BioGRID) [PMID 10906324]; BLZF1 (IntAct/BioGRID) [PMID 25416956, 32296183]; BMERB1 (BioGRID) [PMID 33961781]; BMI1 (BioGRID) [PMID 33961781]; BMP2K (BioGRID) [PMID 33961781]; BMPR2 (BioGRID) [PMID 19265191]; BORA (BioGRID) [PMID 33961781]; BRCA1 (IntAct/BioGRID/HPRD) [PMID 14550570, 14986435, 21988832, 25184681]; BRMS1 (BioGRID) [PMID 33961781]; BRMS1L (BioGRID) [PMID 33961781]; BTF3 (BioGRID) [PMID 33644029]; BTG3 (BioGRID) [PMID 33961781]; C19orf33 (BioGRID) [PMID 35831314]; C2CD6 (IntAct/BioGRID) [PMID 32296183].
FHL2 interacts with CACNA1C (IntAct/BioGRID) [PMID 21653829]; CAND2 (IntAct/BioGRID) [PMID 32296183]; CAPN1 (BIND/BioGRID/HPRD) [PMID 12358155]; CAPZA1 (BioGRID) [PMID 33961781]; CAPZA2 (IntAct/BioGRID) [PMID 26186194, 28514442, 33961781]; CAPZB (BioGRID) [PMID 33961781, 35271311]; CARD8 (IntAct/HPRD) [PMID 12067710]; CAVIN1 (IntAct/BioGRID) [PMID 28514442, 33961781]; CCAR1 (BioGRID) [PMID 33961781]; CCDC198 (IntAct/BioGRID) [PMID 32296183]; CCDC92 (IntAct/BioGRID) [PMID 25416956, 31515488, 32296183]; CDC25C (BioGRID) [PMID 28094252]; CDC42EP4 (IntAct/BioGRID) [PMID 26186194, 28514442, 33961781]; CDC42SE1 (BioGRID) [PMID 33961781]; CDC73 (BioGRID) [PMID 18687124]; CFTR (IntAct/BioGRID) [PMID 26618866, 31324722, 35156780]; CHEK2 (BioGRID) [PMID 28094252]; CIMIP1 (IntAct/BioGRID) [PMID 32296183]; CKM (BIND/BioGRID/HPRD) [PMID 12432079]; CNOT1 (IntAct/BioGRID) [PMID 26496610, 33961781, 34887419]; CNOT10 (BioGRID) [PMID 33961781]; CNOT11 (IntAct/BioGRID) [PMID 28514442, 33961781]; CNOT2 (IntAct/BioGRID) [PMID 26496610, 33961781]; CNOT3 (BioGRID) [PMID 33961781]; CNOT6 (BioGRID) [PMID 33961781].
FHL2 interacts with CNOT6L (BioGRID) [PMID 33961781]; CNOT7 (BioGRID) [PMID 33961781]; CNOT8 (BioGRID) [PMID 33961781]; CNOT9 (BioGRID) [PMID 29395067, 33961781]; CPLX3 (IntAct/BioGRID) [PMID 28514442, 33961781]; CREB1 (BioGRID) [PMID 11046156]; CREBBP (BioGRID/HPRD) [PMID 15572674]; CSK (IntAct/BioGRID) [PMID 18255255]; CSN2 (IntAct/BioGRID) [PMID 25416956, 31515488, 32296183]; CTNNB1 (BioGRID/HPRD) [PMID 12466281, 27684187, 35831314]; CUL3 (BioGRID) [PMID 35563538]; CYLD (BioGRID) [PMID 27591049]; DAPL1 (IntAct/BioGRID) [PMID 32296183]; DCDC2B (IntAct/BioGRID) [PMID 28514442, 33961781]; DCP1A (IntAct/BioGRID) [PMID 25416956, 31515488, 32296183]; DCTN3 (BioGRID) [PMID 22863883]; DDIT4L (IntAct/BioGRID) [PMID 32296183]; DEAF1 (IntAct/BioGRID) [PMID 32296183, 33961781]; DLGAP1 (BioGRID) [PMID 32296183]; DOK4 (IntAct/BioGRID) [PMID 28514442, 33961781]; DPF2 (IntAct/BioGRID) [PMID 18255255]; DSN1 (IntAct/BioGRID) [PMID 26186194, 28514442, 33961781]; DTX2 (IntAct/BioGRID) [PMID 25416956]; DUSP10 (BioGRID) [PMID 21988832]; DYRK1A (BioGRID) [PMID 31024071].
FHL2 interacts with E2F1 (BIND/BioGRID) [PMID 12411495]; E2F2 (BIND/BioGRID) [PMID 12411495]; E2F3 (BIND/BioGRID) [PMID 12411495]; E2F4 (BIND/BioGRID) [PMID 12411495]; E2F7 (BioGRID) [PMID 33961781]; E4F1 (BioGRID) [PMID 16652157, 33961781]; ECH1 (IntAct/BioGRID) [PMID 26186194, 28514442, 33961781]; EEF1A1 (IntAct/BioGRID) [PMID 28514442, 33961781]; EEF1A2 (BioGRID) [PMID 33961781]; EFTUD2 (BioGRID) [PMID 28515276]; EGFR (IntAct/BioGRID) [PMID 15657067, 29321665]; EGLN3 (BioGRID) [PMID 26972000]; ELF1 (BioGRID) [PMID 33961781]; EMSY (BioGRID) [PMID 33961781]; EP300 (BioGRID/HPRD) [PMID 15572674]; EP400 (BioGRID) [PMID 33961781]; EPB41L5 (IntAct/BioGRID) [PMID 28514442, 33961781]; EPC2 (BioGRID) [PMID 33961781]; EPCAM (BioGRID) [PMID 35831314]; ERP44 (BioGRID) [PMID 22863883]; ESR1 (BIND/IntAct/BioGRID/HPRD) [PMID 15666801, 31527615]; EYA3 (BioGRID) [PMID 27432908, 28675297, 33961781]; EZH2 (BioGRID) [PMID 27634302]; FAM204A (IntAct/BioGRID) [PMID 32296183]; FANCD2OS (BioGRID) [PMID 33961781].
FHL2 interacts with FHL1 (BioGRID/HPRD) [PMID 12432079]; FHL3 (IntAct/BioGRID/HPRD) [PMID 11046156, 11135358]; FHL5 (HPRD) [PMID 11046156]; FOXK1 (BioGRID) [PMID 33961781]; FOXK2 (BioGRID) [PMID 33961781]; FOXO1 (BIND/IntAct/BioGRID/HPRD) [PMID 15692560]; FOXP1 (BioGRID) [PMID 33961781]; GABPA (IntAct/DIP/BioGRID) [PMID 16624878, 33961781]; GABPB1 (IntAct/DIP) [PMID 16624878]; GAS8 (IntAct/BioGRID) [PMID 32296183]; GATAD1 (BioGRID) [PMID 33961781]; GATAD2B (IntAct/BioGRID) [PMID 32296183]; GLIS2 (BioGRID) [PMID 33961781]; GLYR1 (IntAct/BioGRID) [PMID 25416956, 31515488, 32296183]; GMEB2 (IntAct/BioGRID) [PMID 32296183]; GNG12 (IntAct/BioGRID) [PMID 21988832, 25416956, 31515488, 32296183]; GNG4 (IntAct/BioGRID) [PMID 32296183]; GOLGA6A (IntAct/BioGRID) [PMID 32296183]; GPRC5C (IntAct/BioGRID) [PMID 28514442, 33961781]; GTF2F2 (IntAct/BioGRID) [PMID 32296183]; GTF2H1 (IntAct/BioGRID) [PMID 32296183]; H4C1 (BioGRID) [PMID 30804502]; H4C11 (BioGRID) [PMID 30804502]; H4C12 (BioGRID) [PMID 30804502]; H4C13 (BioGRID) [PMID 30804502].
FHL2 interacts with H4C14 (BioGRID) [PMID 30804502]; H4C15 (BioGRID) [PMID 30804502]; H4C16 (BioGRID) [PMID 30804502]; H4C2 (BioGRID) [PMID 30804502]; H4C3 (BioGRID) [PMID 30804502]; H4C4 (BioGRID) [PMID 30804502]; H4C5 (BioGRID) [PMID 30804502]; H4C6 (BioGRID) [PMID 30804502]; H4C8 (BioGRID) [PMID 30804502]; H4C9 (BioGRID) [PMID 30804502]; HAND1 (HPRD) [PMID 15509787]; HCFC1 (IntAct/DIP) [PMID 16624878]; HCK (IntAct/BioGRID) [PMID 21516116]; HEXIM1 (BioGRID) [PMID 22863883]; HIF1A (BioGRID) [PMID 22219185, 23086815]; HIPK1 (BioGRID) [PMID 33961781]; HIPK2 (BioGRID/HPRD) [PMID 16343438, 33961781]; HMG20B (BioGRID) [PMID 33961781]; HSF2BP (IntAct/BioGRID) [PMID 32296183]; HSPA1A (BioGRID) [PMID 32687490]; HSPA1B (BioGRID) [PMID 32687490]; HSPA7 (BioGRID) [PMID 32687490]; HSPB2 (IntAct/BioGRID) [PMID 26465331]; ID3 (IntAct/BioGRID) [PMID 18255255, 32296183]; IDH1 (IntAct/BioGRID) [PMID 27229929].
FHL2 interacts with IER3 (BioGRID) [PMID 26973248]; IFI16 (BioGRID) [PMID 25693804]; IFI35 (IntAct/BioGRID) [PMID 32296183]; IGFBP5 (BioGRID/HPRD) [PMID 11821401]; IKZF1 (IntAct/BioGRID) [PMID 32296183]; IKZF4 (IntAct/BioGRID) [PMID 18255255]; IL16 (IntAct/BioGRID) [PMID 32296183]; INCA1 (IntAct/BioGRID) [PMID 25416956, 31515488]; ING1 (BioGRID) [PMID 33961781]; ING2 (BioGRID) [PMID 33961781]; ING3 (BioGRID) [PMID 33961781]; IQGAP1 (BioGRID) [PMID 35831314]; ITGA2 (DIP) [PMID 10906324]; ITGA3 (IntAct/DIP/BioGRID/HPRD) [PMID 10906324]; ITGA7 (IntAct/DIP/BioGRID/HPRD) [PMID 10906324, 15117962]; ITGB1 (IntAct/BioGRID/HPRD) [PMID 10906324]; ITGB2 (BioGRID/HPRD) [PMID 10906324]; ITGB5 (HPRD) [PMID 16355270]; ITGB6 (BioGRID/HPRD) [PMID 10906324]; JUN (IntAct) [PMID 25609649]; JUP (IntAct/BioGRID) [PMID 25416956, 31515488, 32296183]; KANK2 (IntAct/BioGRID) [PMID 25416956, 32296183]; KAT14 (BioGRID) [PMID 33961781]; KAT5 (BioGRID) [PMID 33961781]; KAT6A (BioGRID) [PMID 33961781].
FHL2 interacts with KIAA1217 (IntAct/BioGRID) [PMID 21516116, 25416956]; KIAA1671 (BioGRID) [PMID 33961781]; KIF5B (IntAct/BioGRID) [PMID 32296183]; KLF12 (IntAct/BioGRID) [PMID 32296183, 33961781]; KNL1 (BioGRID) [PMID 33961781]; KPRP (IntAct/BioGRID) [PMID 32296183]; LAMTOR5 (BioGRID) [PMID 33961781]; LARP4B (BioGRID) [PMID 33961781]; LDLRAP1 (IntAct/BioGRID) [PMID 32296183]; LPP (BioGRID) [PMID 33961781]; LRIF1 (IntAct/BioGRID) [PMID 32296183]; MAGEA9 (BioGRID) [PMID 33961781]; MAGEA9B (BioGRID) [PMID 33961781]; MAGEL2 (IntAct/BioGRID) [PMID 32296183]; MAP10 (BioGRID) [PMID 33961781]; MAPK1 (BioGRID) [PMID 14729955]; MBD3L1 (IntAct/BioGRID) [PMID 32296183]; MBIP (BioGRID) [PMID 33961781]; MBNL1 (BioGRID) [PMID 33961781]; MCM2 (BioGRID) [PMID 25963833]; MCM7 (BIND/IntAct/BioGRID/HPRD) [PMID 10649446]; MDM2 (BioGRID) [PMID 26973248]; MEAF6 (BioGRID) [PMID 33961781]; MILR1 (IntAct/BioGRID) [PMID 28514442, 33961781]; MISP (IntAct/BioGRID) [PMID 32296183].
FHL2 interacts with MITF (BioGRID) [PMID 33961781]; MLLT10 (IntAct) [PMID 22829078]; MORC4 (BioGRID) [PMID 33961781]; MRTFA (BioGRID) [PMID 33961781]; MRTFB (BioGRID) [PMID 33961781]; MTCH2 (BioGRID) [PMID 27684187]; MTHFD1 (BioGRID) [PMID 33961781]; MTUS1 (BioGRID) [PMID 33961781]; MYBPC1 (BioGRID) [PMID 16407297]; MYC (IntAct/BioGRID) [PMID 21150319, 29467282, 35013218]; MYCN (BioGRID) [PMID 35013218]; MYO15B (BioGRID) [PMID 32296183]; MYT1 (BioGRID) [PMID 33961781]; NACC2 (BioGRID) [PMID 33961781]; NANOS1 (BioGRID) [PMID 33961781]; NANOS2 (IntAct/BioGRID) [PMID 28514442, 33961781]; NBPF6 (BioGRID) [PMID 32296183]; NCOR1 (BioGRID) [PMID 33961781]; NCOR2 (BioGRID) [PMID 33961781]; NFAT5 (BioGRID) [PMID 33961781]; NFIC (BioGRID) [PMID 33961781]; NFYC (BioGRID) [PMID 33961781]; NIBAN1 (IntAct/BioGRID) [PMID 25416956, 32296183]; NPAS2 (BioGRID) [PMID 33961781]; NRF1 (IntAct/BioGRID) [PMID 25416956, 32296183, 33961781].
FHL2 interacts with NUFIP2 (BioGRID) [PMID 33961781]; ODAM (IntAct/BioGRID) [PMID 28514442, 33961781]; PABPN1L (BioGRID) [PMID 33961781]; PALS1 (BioGRID) [PMID 33961781]; PARP1 (BioGRID) [PMID 35013556]; PATJ (BioGRID) [PMID 33961781]; PAX5 (BioGRID) [PMID 33961781]; PBX2 (BioGRID) [PMID 33961781]; PBX3 (BioGRID) [PMID 33961781]; PDHB (IntAct/BioGRID) [PMID 26186194, 28514442, 33961781]; PFKM (BioGRID/HPRD) [PMID 12432079]; PHB2 (IntAct/BioGRID) [PMID 18255255]; PHC3 (BioGRID) [PMID 33961781]; PHF1 (IntAct/BioGRID) [PMID 32296183]; PHF21A (IntAct/BioGRID) [PMID 32296183, 33961781]; PICALM (IntAct) [PMID 22829078]; PKNOX1 (IntAct/BioGRID) [PMID 32296183, 33961781]; PKNOX2 (IntAct/BioGRID) [PMID 32296183]; PLEKHA4 (BioGRID) [PMID 31091453]; PLEKHA5 (BioGRID) [PMID 33961781]; PLEKHG2 (BioGRID) [PMID 33961781]; POGZ (IntAct/BioGRID) [PMID 32296183]; POU6F2 (IntAct/BioGRID) [PMID 32296183]; PPP1CC (BioGRID) [PMID 30344098]; PRDM11 (IntAct/BioGRID) [PMID 32296183].
FHL2 interacts with PRDM6 (IntAct/BioGRID) [PMID 32296183]; PRKN (BioGRID) [PMID 35256949]; PRR5L (IntAct/BioGRID) [PMID 32296183]; PRRC2C (BioGRID) [PMID 33961781]; PSEN2 (IntAct/BioGRID/HPRD) [PMID 11001931]; PSMD3 (BioGRID) [PMID 35831314]; PTCH1 (BioGRID) [PMID 25092867]; PUF60 (IntAct/BioGRID) [PMID 18255255]; QRICH1 (IntAct/BioGRID) [PMID 32296183, 33961781]; QSER1 (BioGRID) [PMID 33961781]; RAI2 (IntAct/BioGRID) [PMID 25416956, 31515488, 32296183]; RASL12 (IntAct/BioGRID) [PMID 26186194, 28514442, 32296183, 33961781]; RAVER1 (BioGRID) [PMID 33961781]; RBM15 (BioGRID) [PMID 33961781]; RBM27 (BioGRID) [PMID 33961781]; RBM5 (BioGRID) [PMID 33961781]; RBMS1 (BioGRID) [PMID 33961781]; RCOR1 (BioGRID) [PMID 33961781]; RCOR3 (BioGRID) [PMID 33961781]; REL (IntAct/BioGRID) [PMID 25416956]; REV1 (IntAct/BioGRID/HPRD) [PMID 10906324]; RFX1 (BioGRID) [PMID 33961781]; RFX3 (IntAct/BioGRID) [PMID 21516116, 25416956, 29892012, 31515488, 32296183, 33961781]; RGPD5 (BioGRID) [PMID 33961781]; RGPD6 (BioGRID) [PMID 33961781].
FHL2 interacts with RIBC1 (IntAct/BioGRID) [PMID 28514442, 33961781]; RIPPLY1 (IntAct/BioGRID) [PMID 32296183]; RNF111 (BioGRID) [PMID 23212909]; RNF113A (BioGRID) [PMID 35819319]; RUNX1 (BioGRID) [PMID 18768464]; RUNX2 (BioGRID) [PMID 16079911]; SAP130 (BioGRID) [PMID 33961781]; SAP30 (BioGRID) [PMID 33961781]; SAP30BP (IntAct/BioGRID) [PMID 18255255]; SAP30L (BioGRID) [PMID 33961781]; SAXO1 (IntAct/BioGRID) [PMID 25416956, 31515488]; SAXO2 (IntAct/BioGRID) [PMID 32296183]; SAXO4 (IntAct/BioGRID) [PMID 32296183]; SCNM1 (IntAct/BioGRID) [PMID 32296183]; SCYL3 (BioGRID) [PMID 33961781]; SDF4 (IntAct/BioGRID) [PMID 26186194, 28514442, 33961781]; SETD1A (BioGRID) [PMID 31076518]; SFPQ (BioGRID/HPRD) [PMID 11161712]; SH3RF1 (BioGRID) [PMID 32296183]; SIGLEC6 (IntAct/BioGRID) [PMID 25416956]; SIN3A (BioGRID) [PMID 33961781]; SIN3B (BioGRID) [PMID 33961781]; SINHCAF (BioGRID) [PMID 33961781]; SIRT1 (BIND/IntAct) [PMID 15692560]; SIX5 (BioGRID) [PMID 33961781].
FHL2 interacts with SLAIN1 (IntAct/BioGRID) [PMID 32296183]; SLC34A1 (HPRD) [PMID 11099500]; SLU7 (BioGRID) [PMID 33961781]; SMAD2 (BioGRID) [PMID 19139564]; SMAD3 (BioGRID) [PMID 19139564]; SMAD4 (BioGRID) [PMID 19139564]; SMURF2 (IntAct) [PMID 18157088]; SNAI1 (IntAct/BioGRID) [PMID 32296183]; SNCAIP (BioGRID) [PMID 33961781]; SOX30 (IntAct/BioGRID) [PMID 32296183]; SP1 (IntAct/DIP/BioGRID) [PMID 16624878, 33961781]; SP2 (IntAct/BioGRID) [PMID 25416956, 32296183, 33961781]; SP3 (BioGRID) [PMID 33961781]; SP4 (BioGRID) [PMID 33961781]; SPEN (BioGRID) [PMID 33961781]; SPHK1 (IntAct) [PMID 16888242]; SPHK2 (IntAct) [PMID 16888242]; SPRY4 (IntAct/BioGRID) [PMID 32296183]; SREBF2 (IntAct/BioGRID) [PMID 32296183, 33961781]; SRF (BIND/BioGRID/HPRD) [PMID 15610731]; STAT3 (IntAct/BioGRID) [PMID 18255255]; SUDS3 (BioGRID) [PMID 33961781]; SUMO1P1 (BioGRID) [PMID 21516116]; SUZ12 (BioGRID) [PMID 27634302]; TADA2A (BioGRID) [PMID 33961781].
FHL2 interacts with TAX1BP1 (BioGRID) [PMID 33545068]; TBL1X (BioGRID) [PMID 33961781]; TBL1XR1 (BioGRID) [PMID 33961781]; TCP10L (IntAct/BioGRID) [PMID 32296183]; TES (BioGRID) [PMID 28378594]; TFAP2A (IntAct) [PMID 24835590]; TFAP2C (IntAct) [PMID 24835590]; TGFB1 (BioGRID) [PMID 27684187]; TNFRSF11A (HPRD) [PMID 16184196]; TNFRSF8 (IntAct/BioGRID) [PMID 28514442, 33961781]; TNKS1BP1 (IntAct/BioGRID) [PMID 33787085, 33961781]; TNRC18 (BioGRID) [PMID 33961781]; TOB1 (IntAct/BioGRID) [PMID 28514442, 33961781]; TOLLIP (BioGRID) [PMID 33545068]; TOX3 (BioGRID) [PMID 32296183]; TP53 (HPRD) [PMID 16343438]; TRAF6 (BioGRID/HPRD) [PMID 16184196, 18768464]; TRAT1 (BioGRID) [PMID 33961781]; TRIM28 (BioGRID) [PMID 29955894]; TRIM37 (BioGRID) [PMID 32908313]; TRIM55 (BioGRID) [PMID 18157088]; TRIM63 (IntAct/BioGRID) [PMID 18157088]; TRIM73 (BioGRID) [PMID 32296183]; TRIM74 (IntAct) [PMID 32296183]; TRMT61A (IntAct/BioGRID) [PMID 26186194, 28514442, 33961781].
FHL2 interacts with TTN (BIND/BioGRID/HPRD) [PMID 12432079]; TXNRD3 (IntAct/BioGRID) [PMID 32296183]; UBC (BioGRID) [PMID 16196087]; USF1 (IntAct/BioGRID) [PMID 28514442, 33961781]; USF2 (BioGRID) [PMID 33961781]; VTI1B (IntAct/BioGRID) [PMID 26186194, 28514442, 33961781]; VXN (IntAct/BioGRID) [PMID 32296183]; WAPL (BioGRID) [PMID 33961781]; WASHC1 (BioGRID) [PMID 32296183]; WDR62 (BioGRID) [PMID 33961781]; WNK1 (BioGRID) [PMID 33961781]; WNK3 (BioGRID) [PMID 33961781]; WT1 (HPRD) [PMID 12151099]; YEATS2 (BioGRID) [PMID 33961781]; YPEL3 (BioGRID) [PMID 32296183]; YWHAE (BioGRID) [PMID 28094252, 35831314]; YY1 (IntAct/BioGRID) [PMID 32296183]; YY1AP1 (BioGRID) [PMID 33961781]; ZBTB16 (BioGRID/HPRD) [PMID 12145280]; ZBTB25 (IntAct/BioGRID) [PMID 21516116]; ZFP64 (IntAct/BioGRID) [PMID 25416956, 29892012, 31515488]; ZFR (BioGRID) [PMID 33961781]; ZFYVE9 (IntAct/BioGRID/HPRD) [PMID 15231748]; ZMYM4 (IntAct/BioGRID) [PMID 25416956]; ZNF106 (BioGRID) [PMID 33961781].
FHL2 interacts with ZNF131 (IntAct/BioGRID) [PMID 21516116, 25416956, 31515488, 32296183, 33961781]; ZNF143 (IntAct/BioGRID) [PMID 32296183, 33961781]; ZNF200 (IntAct/BioGRID) [PMID 32296183]; ZNF212 (IntAct/BioGRID) [PMID 18255255]; ZNF23 (IntAct/BioGRID) [PMID 32296183]; ZNF3 (IntAct/BioGRID) [PMID 18255255]; ZNF331 (IntAct/BioGRID) [PMID 18255255]; ZNF408 (IntAct/BioGRID) [PMID 18255255]; ZNF410 (IntAct/BioGRID) [PMID 32296183]; ZNF417 (IntAct/BioGRID) [PMID 25416956]; ZNF620 (IntAct/BioGRID) [PMID 32296183]; ZNF626 (IntAct/BioGRID) [PMID 18255255]; ZNF638 (BioGRID/HPRD) [PMID 11813260]; ZNF655 (IntAct/BioGRID) [PMID 32296183]; ZNF76 (IntAct/BioGRID) [PMID 32296183, 33961781]; ZNF85 (IntAct/BioGRID) [PMID 32296183]; ZSCAN9 (IntAct/BioGRID) [PMID 32296183]; ZZZ3 (BioGRID) [PMID 33961781].
FHL2 is in a complex with CREB1 (CORUM) [PMID 11046156]; CTNNB1 (CORUM) [PMID 19136966]; EPCAM (CORUM) [PMID 19136966]; FHL3 (CORUM) [PMID 11046156]; FHL5 (CORUM) [PMID 11046156]; FOXO1 (CORUM) [PMID 15692560]; HIPK2 (CORUM) [PMID 16343438]; LEF1 (CORUM) [PMID 19136966]; SIRT1 (CORUM) [PMID 15692560]; TP53 (CORUM) [PMID 16343438].